Organism: Drosophila melanogaster
Source: Alliance of Genome Resources disease annotations
Evidence codes: IEA electronic annotation

Associated genes (1):
- Setx (Senataxin): implicated via orthology, IEA based on SETX (Hsa)

Disease: spinocerebellar ataxia with axonal neuropathy 2
An autosomal recessive cerebellar ataxia that is characterized by the onset of ataxia between age three and thirty including axonal sensorimotor neuropathy, cerebellar atrophy and elevated alpha-fetoprotein that has material basis in homozygous or compound heterozygous mutation in the SETX gene on chromosome 9q34.13. Oculomotor apraxia is common, but not universal.
Identifier: DOID:0050755
Synonyms: AOA2; ataxia-ocular apraxia 2; ataxia-oculomotor apraxia 2; ataxia with oculomotor apraxia; ataxia with oculomotor apraxia type 2; autosomal recessive spinocerebellar ataxia 1
Parent terms: is a apraxia; is a Autosomal Recessive Spinocerebellar Ataxia with Axonal Neuropathy
